Organism: Homo sapiens
Source: Enrichr library PFOCR Pathways 2023
Set type: genes read from a pathway figure of a published paper
Resource: https://pfocr.wikipathways.org/

Genes (9):
- FBXW7 (F-box and WD repeat domain containing 7)
- BRAF (B-Raf proto-oncogene, serine/threonine kinase)
- STAT3 (signal transducer and activator of transcription 3)
- TERT (telomerase reverse transcriptase)
- PTEN (phosphatase and tensin homolog)
- MME (membrane metalloendopeptidase)
- SPARC (secreted protein acidic and cysteine rich)
- NRAS (NRAS proto-oncogene, GTPase)
- MITF (melanocyte inducing transcription factor)

Gene set: PMC6627250 F1
Study: PMC6627250
